Organism: Mus musculus
Source: Enrichr library MGI Mammalian Phenotype 2017
Set type: genes associated with a phenotype

Genes (9):
- Gnrh1 (gonadotropin releasing hormone 1)
- Gabrb1 (gamma-aminobutyric acid type A receptor subunit beta 1)
- Insm1 (insulinoma-associated 1)
- Cort (cortistatin)
- Lhx3 (LIM homeobox protein 3)
- Sox2 (SRY (sex determining region Y)-box 2)
- Prl (prolactin)
- Ghrhr (growth hormone releasing hormone receptor)
- Pou1f1 (POU domain, class 1, transcription factor 1)

Gene set: MP:0005138 decreased prolactin level
